Gene set: PMC4082364-supp Ddu111 Ddu111Supp table8.xls-Tabelle1-Table S8 MSC WT1Wilms3 - Top 100 Genes Up-Regulated
Species: Homo sapiens
Database: Enrichr library Rummagene signatures
Study: PMC4082364
Set type: gene sets mined from supplementary tables of open-access papers
Resource: https://rummagene.com/

Labelled up (91):
ANLN APOL6 ASPM B4GALT1 BIRC5 BUB1 CAPS2 CASP8 CCDC90B CCNB1 CCNB2 CD200 CD47 CDH6 CDK1 CDKN3 CENPF CENPH CEP55 CIT CLDN11 COL15A1 COX7B DHFR DHFR2
DLGAP5 DPY19L3 DSEL EEF1A1 EEF1A1P5 EIF3H ELOVL6 ESM1 FAM76A FOXM1 GINS2 GREM2 GTSF1 H2AZ2 HGF HMMR IGFBP5 IKZF4 IRX3 KCNK3 KIF20A LMNB1 LMO2 MALT1 MED18
MEOX2 MMP1 MNS1 NCAPG NDC80 NECTIN3 NEK2 NFIA NPEPPS NT5E NUF2 NUP43 NUSAP1 OIP5 PBK PBX1 PDE1A PGGT1B PIMREG PLXNA2 PRC1 PREX1 RAB2B RRM2 SDC4
SHCBP1 SKA2 SKA3 SLC24A1 SPAG5 SPC25 SSR3 THOC1 TK1 TOP2A TROAP TTC23L UHRF1 VGLL3 VPS53 ZDBF2
